Mesenteric Vascular Insufficiency
Homo sapiens, Harmonizome dataset DisGeNET Gene-Disease Associations

Link: https://www.disgenet.org/browser/0/1/0/C1412000
Set type: disease
Association: gene-disease associations curated from genetic association studies
Measurement: genetic association by data aggregation from genome-wide association and other genetic association studies

Genes (11):
- CAT (catalase)
- PCYT1A (phosphate cytidylyltransferase 1A, choline)
- ARSA (arylsulfatase A)
- F2 (coagulation factor II, thrombin)
- HPN (hepsin)
- ACR (acrosin)
- F5 (coagulation factor V)
- CDC42 (cell division cycle 42)
- CR1 (complement C3b/C4b receptor 1 (Knops blood group))
- GPRC5A (G protein-coupled receptor class C group 5 member A)
- XDH (xanthine dehydrogenase)
